GO term: 3-oxoacyl-[acyl-carrier-protein] synthase activity
Species: Escherichia coli K-12
Database: Gene Ontology annotations
Description: Catalysis of the reaction: acyl-[acyl-carrier protein] + malonyl-[acyl-carrier protein] = 3-oxoacyl-[acyl-carrier protein] + CO2 + [acyl-carrier protein].
Identifier: GO:0004315
Synonyms: 3-oxoacyl-[acyl-carrier protein] synthase activity; 3-oxoacyl-ACP synthase activity; ketoacyl-ACP synthase activity
Parent terms: is a acyltransferase activity, transferring groups other than amino-acyl groups
Aspect: molecular function
Evidence codes: EXP inferred from experiment; IBA biological aspect of ancestor; IDA direct assay; IEA electronic annotation

Genes annotated directly (3):
- fabB (3-oxoacyl-): enables, EXP PMID:19679654; EXP PMID:22017312; IDA PMID:7002930; EXP PMID:8910376; 3 more
- fabF (3-oxoacyl-): enables, EXP PMID:22017312; IDA PMID:237914; IDA PMID:7002930; EXP PMID:9013860; 2 more
- fabH (3-oxoacyl-): enables, IEA
